# GO0007097 nuclear migration

Organism: Mus musculus
Source: miEAA, miRWalk GO mature

microRNAs (14):
mmu-miR-124-3p, mmu-miR-133a-3p, mmu-miR-136-5p, mmu-miR-15a-5p, mmu-miR-181a-5p, mmu-miR-1a-3p, mmu-miR-223-3p, mmu-miR-24-3p, mmu-miR-301b-3p, mmu-miR-30e-5p, mmu-miR-340-5p, mmu-miR-425-5p, mmu-miR-541-5p, mmu-miR-7b-5p
